pyridoxine biosynthetic process
Gallus gallus, Gene Ontology annotations

The chemical reactions and pathways resulting in the formation of pyridoxine, 2-methyl-3-hydroxy-4,5-bis(hydroxymethyl)pyridine, one of the vitamin B6 compounds.

Identifier: GO:0008615
Synonyms: pyridoxine anabolism; pyridoxine biosynthesis; pyridoxine formation; pyridoxine synthesis
Parent terms: is a pyridoxine metabolic process; is a vitamin B6 biosynthetic process
Aspect: biological process
Evidence codes: IEA electronic annotation

Genes annotated directly (1):
- PNPO (pyridoxamine 5'-phosphate oxidase): involved in, IEA
